Organism: Mus musculus
Source: TFLink, small- and large-scale evidence (part 3 of 3)

Targets, continued:
Pxylp1, Pycr1, Pycr2, Pycr3, Pygm, Pygo2, Pyroxd1, Qdpr, Qki, Qpctl, Qrsl1, Qser1, Qsox2, Qtgal, Qtman, Qtrt2, R3hcc1l, R3hdm1, R3hdm2, R3hdml, Rab10, Rab11a, Rab11b, Rab11fip1, Rab11fip2,
Rab11fip5, Rab12, Rab14, Rab17, Rab18, Rab1a, Rab1b, Rab22a, Rab26, Rab27b, Rab2a, Rab2b, Rab30, Rab32, Rab33a, Rab33b, Rab34, Rab38, Rab39a, Rab3a, Rab3c, Rab3gap1, Rab3gap2, Rab3il1, Rab3ip,
Rab40c, Rab44, Rab4a, Rab4b, Rab5b, Rab5if, Rab6a, Rab7, Rab8a, Rab8b, Rabep1, Rabepk, Rabgap1, Rabgap1l, Rabggta, Rabggtb, Rabl2, Rabl6, Racgap1, Rad17, Rad21, Rad23a, Rad51ap1, Rad51ap2, Rad51b,
Rad51d, Rad52, Rad54l2, Rad9b, Radil, Raf1, Rai1, Rai14, Rala, Ralb, Ralgapa2, Ralgapb, Ralgds, Ralgps1, Ralgps2, Raly, Ramac, Ran, Ranbp1, Ranbp10, Ranbp2, Ranbp6, Rangrf, Rap1a, Rap1b,
Rap1gap, Rap1gap2, Rap1gds1, Rap2a, Rap2c, Rapgef1, Rapgef2, Rapgef3, Rapgef4, Rapgef6, Rapgefl1, Raph1, Rapsn, Rara, Rarres1, Rars1, Rars2, Rasa1, Rasa2, Rasa3, Rasa4, Rasal2, Rasd2, Rasef, Rasgef1b,
Rasgrf2, Rasgrp2, Rasgrp3, Rasl10a, Rasl11a, Rasl11b, Rasl12, Rasl2-9, Rassf1, Rassf2, Rassf5, Rassf7, Rassf8, Raver1, Rb1cc1, Rbak, Rbbp4, Rbbp5, Rbbp9, Rbfox2, Rbfox3, Rbks, Rbl2, Rbm10, Rbm12,
Rbm12b2, Rbm14, Rbm15, Rbm15b, Rbm17, Rbm19, Rbm20, Rbm24, Rbm25, Rbm27, Rbm3, Rbm33, Rbm34, Rbm38, Rbm39, Rbm42, Rbm43, Rbm45, Rbm47, Rbm48, Rbm4b, Rbm5, Rbm6, Rbm7, Rbms1,
Rbmxl1, Rbp3, Rbpj, Rbpms, Rbpms2, Rc3h1, Rc3h2, Rcan1, Rcan2, Rcan3, Rcbtb1, Rcbtb2, Rcc1, Rcc1l, Rcc2, Rccd1, Rce1, Rchy1, Rcl1, Rcn2, Rcn3, Rcor1, Rcor2, Rd3, Rdh10,
Rdh13, Rdh14, Rdh16, Rdh5, Rdm1, Reck, Recql4, Recql5, Reep2, Reep6, Rela, Relch, Rell1, Rell2, Reln, Relt, Rem2, Repin1, Reps1, Reps2, Rer1, Rere, Rerg, Resf1, Rest,
Retreg2, Retsat, Rev3l, Rex1bd, Rexo1, Rexo2, Rexo4, Rfc4, Rfc5, Rfesd, Rffl, Rfk, Rfng, Rft1, Rfwd3, Rfx2, Rfx3, Rfx5, Rfx7, Rfx8, Rfxap, Rgl1, Rgmb, Rgp1, Rgs10,
Rgs12, Rgs13, Rgs17, Rgs2, Rgs22, Rgs3, Rgs6, Rgs7, Rgs8, Rgs9, Rhbdd2, Rhbdd3, Rhbdl3, Rhbg, Rhcg, Rhebl1, Rhno1, Rhoa, Rhob, Rhobtb1, Rhobtb3, Rhod, Rhof, Rhoj, Rhoq,
Rhot1, Rhot2, Rhou, Rhov, Rhpn1, Ric1, Ric8b, Rif1, Riiad1, Rilp, Rilpl1, Rimbp2, Rimkla, Rimklb, Rims1, Rims2, Rims4, Rint1, Riok3, Riox2, Ripk1, Ripk2, Ripor1, Ripor2, Ripply1,
Ripply3, Rit1, Rit2, Rita1, Rlf, Rlim, Rmc1, Rmdn1, Rmdn3, Rmi1, Rmi2, Rmnd1, Rmnd5a, Rmnd5b, Rmp64, Rnase4, Rnaseh1, Rnaseh2a, Rnaseh2b, Rnaseh2c, Rnasel, Rnd2, Rnd3, Rnf10, Rnf11,
Rnf111, Rnf114, Rnf115, Rnf121, Rnf123, Rnf128, Rnf130, Rnf138, Rnf139, Rnf14, Rnf144b, Rnf145, Rnf149, Rnf157, Rnf166, Rnf167, Rnf182, Rnf185, Rnf187, Rnf19a, Rnf19b, Rnf2, Rnf20, Rnf214, Rnf215,
Rnf216, Rnf217, Rnf220, Rnf222, Rnf227, Rnf25, Rnf26, Rnf32, Rnf34, Rnf38, Rnf39, Rnf40, Rnf41, Rnf44, Rnf6, Rnf7, Rnf8, Rnft1, Rnft2, Rngtt, Rnls, Rnmt, Rnpc3, Rnpep, Ro60,
Robo1, Robo2, Robo3, Rock1, Rock2, Rogdi, Romo1, Ror2, Rora, Rorb, Rorc, Rp2, Rp9, Rpa1, Rpa3, Rpain, Rpap1, Rpap2, Rpap3, Rpe, Rpf1, Rpf2, Rpgr, Rpgrip1, Rpgrip1l,
Rpia, Rpl11, Rpl12, Rpl13, Rpl13a, Rpl14, Rpl15, Rpl18, Rpl21, Rpl22, Rpl22l1, Rpl27, Rpl27a, Rpl29, Rpl3, Rpl30, Rpl31, Rpl32, Rpl35, Rpl35a, Rpl36, Rpl37, Rpl38, Rpl5, Rpl6,
Rpl7, Rpl7a, Rplp0, Rplp2, Rpn1, Rpn2, Rpp14, Rpp21, Rpp25l, Rpp38, Rpp40, Rprd1a, Rprd1b, Rprd2, Rprm, Rprml, Rps10, Rps12, Rps13, Rps14, Rps15, Rps18, Rps19, Rps19bp1, Rps20,
Rps21, Rps23, Rps23rg1, Rps27a, Rps27l, Rps28, Rps3, Rps3a1, Rps4x, Rps5, Rps6ka2, Rps6ka3, Rps6ka5, Rps6ka6, Rps6kb1, Rps6kb2, Rps6kc1, Rps6kl1, Rps8, Rpsa, Rptor, Rpusd2, Rpusd4, Rragc, Rragd,
Rras2, Rrbp1, Rrm1, Rrm2, Rrn3, Rrp12, Rrp15, Rrp7a, Rrp9, Rrs1, Rsad1, Rsad2, Rsbn1, Rsf1, Rsl24d1, Rsph1, Rsph10b, Rsph14, Rsph3b, Rsph9, Rspo3, Rspry1, Rsrc1, Rsrp1, Rsu1,
Rtca, Rtcb, Rtf2, Rtkn2, Rtl5, Rtl6, Rtn1, Rtn3, Rtn4, Rtn4ip1, Rtn4r, Rtn4rl1, Rtn4rl2, Rtraf, Rubcn, Rufy2, Rufy3, Rundc3a, Rundc3b, Runx1t1, Runx2, Rusc1, Rusc2, Rusf1, Ruvbl1,
Ruvbl2, Rwdd1, Rwdd2a, Rwdd2b, Rwdd3, Rwdd4a, Rxrb, Rxrg, Rxylt1, Rybp, Ryk, Ryr3, S100a16, Saal1, Sack1a, Sack1g, Sacm1l, Sae1, Safb, Safb2, Sall4, Samd1, Samd12, Samd15, Samm50,
Samtor, Sap30, Sapcd1, Sapcd2, Sar1a, Sar1b, Sarm1, Sarnp, Sart1, Sart3, Satb2, Sav1, Saxo2, Saxo6, Sbf1, Sbk1, Sbno1, Sbno2, Sc5d, Scaf1, Scaf11, Scaf4, Scaf8, Scamp2, Scamp4,
Scap, Scarb1, Scarb2, Scarf1, Sccpdh, Scd1, Scd4, Scfd1, Scg3, Scg5, Schip1, Sclt1, Scly, Scmh1, Scml4, Scn11a, Scn3b, Scnn1g, Sco2, Scp2, Scrib, Scrn1, Scrt2, Sct, Scube1,
Sdad1, Sdcbp, Sdccag8, Sdf2, Sdf2l1, Sdf4, Sdha, Sdhaf2, Sdhaf4, Sdhb, Sdhc, Sdk1, Sdk2, Sebox, Sec11a, Sec11c, Sec13, Sec14l1, Sec16a, Sec16b, Sec22b, Sec23ip, Sec24a, Sec24b, Sec31a,
Sec61a1, Sec61a2, Sec61b, Sec62, Secisbp2, Secisbp2l, Sel1l, Sel1l3, Selenof, Selenoi, Selenom, Selenoo, Selenos, Selenot, Selenow, Sema3a, Sema3c, Sema3d, Sema3f, Sema3g, Sema4c, Sema4d, Sema5b, Sema6a, Sema6c,
Sema6d, Sema7a, Senp1, Senp2, Senp3, Senp6, Senp7, Senp8, Sephs2, Septin11, Septin2, Septin3, Septin7, Septin9, Serac1, Serbp1, Serf1, Sergef, Serhl, Serinc1, Serinc2, Serinc4, Serinc5, Serpinb6a, Serpinb8,
Serpine2, Serping1, Serpini1, Sertad1, Sertad2, Sertad3, Sertad4, Sertm1, Sesn1, Sesn3, Set, Setbp1, Setd1a, Setd2, Setd5, Setd6, Setd7, Setdb2, Setmar, Setx, Sez6, Sez6l, Sez6l2, Sf1, Sf3a2,
Sf3a3, Sf3b1, Sf3b3, Sf3b4, Sfi1, Sfmbt1, Sfr1, Sfswap, Sft2d1, Sfxn2, Sfxn3, Sfxn5, Sgcd, Sgf29, Sgip1, Sgk3, Sgms1, Sgms2, Sgo1, Sgpl1, Sgpp2, Sgsm1, Sgsm2, Sgsm3, Sgtb,
Sh2b2, Sh2b3, Sh2d2a, Sh2d3c, Sh2d5, Sh3bgrl, Sh3bgrl2, Sh3bgrl3, Sh3bp1, Sh3bp2, Sh3bp4, Sh3bp5, Sh3bp5l, Sh3d19, Sh3gl1, Sh3gl3, Sh3glb1, Sh3glb2, Sh3kbp1, Sh3rf1, Sh3rf3, Shank2, Shank3, Sharpin, Shb,
Shc1, Shc2, Shcbp1l, Shf, Shisa2, Shisa4, Shisa5, Shisa6, Shisa7, Shisal1, Shkbp1, Shld2, Shoc2, Shpk, Shprh, Shq1, Shroom3, Siae, Siah1a, Siah1b, Siah2, Siah3, Sidt2, Siglech, Sigmar1,
Sik1, Sik2, Sik3, Sil1, Simc1, Sinhcaf, Sipa1l1, Sipa1l3, Sir2l1, Siral2, Sirt1, Sirt2, Sirt3, Sirt7, Siva1, Six5, Ska2, Ska3, Skap2, Skic2, Skic8, Skil, Skp1, Skp2, Sla,
Slain1, Slain2, Slbp, Slc10a6, Slc10a7, Slc11a1, Slc11a2, Slc12a4, Slc12a5, Slc12a6, Slc12a8, Slc12a9, Slc13a2, Slc15a2, Slc15a4, Slc16a1, Slc16a2, Slc16a5, Slc16a6, Slc17a5, Slc17a6, Slc17a7, Slc18a3, Slc18b1, Slc19a1,
Slc19a2, Slc1a2, Slc1a4, Slc1a5, Slc1a6, Slc20a1, Slc20a2, Slc22a23, Slc22a4, Slc22a8, Slc23a4, Slc24a2, Slc24a5, Slc25a11, Slc25a12, Slc25a17, Slc25a19, Slc25a22, Slc25a23, Slc25a25, Slc25a27, Slc25a28, Slc25a3, Slc25a30, Slc25a32,
Slc25a38, Slc25a39, Slc25a4, Slc25a40, Slc25a42, Slc25a47, Slc25a5, Slc25a51, Slc25a53, Slc26a2, Slc27a2, Slc27a3, Slc27a6, Slc28a3, Slc29a1, Slc29a4, Slc2a1, Slc2a13, Slc2a3, Slc2a6, Slc2a8, Slc30a1, Slc30a6, Slc30a9, Slc31a1,
Slc31a2, Slc33a1, Slc35a1, Slc35a2, Slc35a3, Slc35a4, Slc35a5, Slc35b1, Slc35b2, Slc35b4, Slc35d1, Slc35d2, Slc35e1, Slc35e2, Slc35f1, Slc35f5, Slc35g1, Slc35g2, Slc35h1, Slc36a1, Slc36a4, Slc37a1, Slc37a2, Slc37a3, Slc37a4,
Slc38a1, Slc38a10, Slc38a12, Slc38a2, Slc38a4, Slc38a6, Slc38a8, Slc38a9, Slc39a11, Slc39a13, Slc39a14, Slc39a6, Slc39a7, Slc39a8, Slc39a9, Slc41a1, Slc43a1, Slc43a2, Slc44a1, Slc44a5, Slc45a1, Slc45a3, Slc45a4, Slc46a1, Slc48a1,
Slc49a4, Slc4a1, Slc4a10, Slc4a2, Slc4a3, Slc4a4, Slc5a11, Slc5a3, Slc5a6, Slc60a2a, Slc61a1, Slc66a1, Slc66a3, Slc67a2, Slc68a1, Slc6a12, Slc6a13, Slc6a15, Slc6a17, Slc6a6, Slc6a7, Slc6a9, Slc75a1, Slc7a1, Slc7a2,
Slc7a4, Slc7a5, Slc7a6, Slc7a8, Slc8b1, Slc9a4, Slc9a6, Slc9a7, Slc9a8, Slco3a1, Slco4a1, Slco4c1, Slco5a1, Slf1, Slf2, Slirp, Slit1, Slitrk1, Slitrk2, Slitrk3, Slitrk5, Slmap, Sln, Slpi, Sltm,
Slx1b, Slx4ip, Slx9, Smad1, Smad2, Smad3, Smad5, Smad7, Smad9, Smap2, Smarca4, Smarcal1, Smarcb1, Smarcc1, Smarcd1, Smarcd2, Smarcd3, Smc2, Smc5, Smc6, Smchd1, Smco2, Smg1, Smg5, Smg6,
Smg9, Smim1, Smim10l1, Smim11, Smim13, Smim14, Smim17, Smim18, Smim26, Smim30, Smim33, Smim5, Smim7, Smn1, Smndc1, Smox, Smpd1, Smpd2, Smpd3, Smpd4, Smpd5, Sms, Smtn, Smu1, Smurf2,
Smyd2, Smyd4, Snai1, Snai2, Snap23, Snap29, Snap47, Snap91, Snapc1, Snapc3, Snapc5, Snapin, Snca, Sncb, Snd1, Snip1, Snn, Snph, Snrnp200, Snrnp25, Snrnp27, Snrnp35, Snrnp40, Snrnp70, Snrpa,
Snrpb2, Snrpc, Snrpd1, Snrpd2, Snrpd3, Snrpe, Sntg1, Snupn, Snw1, Snx11, Snx13, Snx14, Snx15, Snx16, Snx17, Snx18, Snx19, Snx24, Snx25, Snx27, Snx29, Snx3, Snx30, Snx32, Snx33,
Snx5, Snx8, Sobp, Socs2, Socs4, Socs5, Socs6, Socs7, Sod1, Sod2, Son, Sorbs2, Sorcs1, Sorcs2, Sorl1, Sort1, Sos1, Sowahb, Sowahc, Sox11, Sox12, Sox21, Sox5, Sox6, Sox9,
Sp1, Sp3, Sp4, Sp7, Spa17, Spaca1, Spag1, Spag16, Spag4, Spag5, Spag7, Spag8, Spag9, Sparcl1, Spart, Spast, Spata1, Spata13, Spata17, Spata2, Spata24, Spata2l, Spata3, Spata31e2, Spata32,
Spata33, Spata6, Spata6l, Spata7, Spats1, Spc24, Spc25, Spcs1, Spcs2, Spdye4b, Specc1, Specc1l, Speg, Spg11, Spg21, Spg7, Sphk2, Spin1, Spin4, Spink10, Spink4, Spint2, Spire1, Spns1, Spns2,
Spock1, Spock2, Spop, Spout1, Sppl2b, Sppl3, Spr, Spred1, Spred2, Spring1, Sprn, Sprtn, Spry2, Spry4, Spryd3, Spryd4, Spryd7, Spsb1, Spsb3, Spsb4, Sptan1, Sptb, Sptbn1, Sptbn2, Sptbn4,
Sptlc1, Sptlc2, Sptssa, Spty2d1, Sqle, Sqstm1, Sra1, Src, Srcap, Srcin1, Srd5a3, Srebf1, Srebf2, Srf, Srfbp1, Srgap2, Sri, Srl, Srm, Srp19, Srp68, Srp9, Srpk1, Srpk2, Srr,
Srrm1, Srrm2, Srrm3, Srrm4, Srrt, Srsf1, Srsf10, Srsf11, Srsf2, Srsf3, Srsf4, Srsf5, Srsf6, Srxn1, Ss18l1, Ss18l2, Ssb, Ssbp1, Ssbp2, Ssbp4, Ssc4d, Ssc5d, Ssh2, Ssna1, Sspn,
Ssr1, Ssr2, Ssr3, Ssrp1, Sstr1, Sstr2, Sstr3, Ssx2ip, St18, St3gal2, St3gal3, St3gal5, St6gal1, St6gal2, St6galnac3, St6galnac5, St7, St7l, St8sia1, St8sia2, St8sia3, St8sia4, St8sia5, Stac, Stag1,
Stag2, Stag3, Stam, Stam2, Stambpl1, Stard3, Stard3nl, Stard4, Stard5, Stard6, Stard7, Stard9, Stat3, Stat6, Stau1, Stau2, Stc1, Stc2, Steap1, Stil, Sting1, Stip1, Stk10, Stk11, Stk16,
Stk25, Stk3, Stk32a, Stk32b, Stk32c, Stk33, Stk35, Stk36, Stk38, Stk38l, Stk4, Stk40, Stkld1, Stmn1, Stmn4, Stom, Stoml1, Stoml2, Ston1, Stox2, Stpg2, Stra6, Stradb, Strbp, Strip1,
Strn3, Stt3a, Stt3b, Stub1, Stx11, Stx16, Stx18, Stx1a, Stx4a, Stx6, Stx7, Stx8, Stxbp1, Stxbp2, Stxbp3, Stxbp4, Stxbp5, Stxbp5l, Stxbp6, Styk1, Styx, Styxl1, Sub1, Sucla2, Suco,
Suds3, Sugp1, Sugp2, Sugt1, Sulf1, Sult2b1, Sumo2, Sumo3, Sun1, Sun2, Suox, Supt20, Supt3, Supt4a, Supt5, Surf1, Surf2, Surf4, Surf6, Susd4, Susd6, Suv39h2, Svbp, Svil, Svop,
Swi5, Swt1, Sycp2, Syk, Sympk, Syn3, Syncrip, Syndig1, Syne2, Syne3, Syngap1, Syngr2, Syngr3, Syngr4, Synj1, Synm, Synpo, Synpr, Synrg, Syp, Sypl1, Sypl2, Sys1, Syt13, Syt14,
Syt16, Syt3, Syt4, Syt6, Syt7, Syvn1, Szrd1, Tab1, Tab2, Tacc3, Tacr1, Tada2a, Tada2b, Tada3, Taf11, Taf12, Taf13, Taf15, Taf1d, Taf3, Taf4, Taf5, Taf5l, Taf6, Taf8,
Taf9, Tafa2, Tafa5, Tagap1, Tagln3, Taldo1, Tamm41, Tanc1, Tanc2, Tango2, Taok2, Taok3, Tapbp, Tarbp2, Tardbp, Tars1, Tars2, Tatdn1, Tatdn2, Tax1bp1, Tax1bp3, Tbata, Tbc1d1, Tbc1d10a, Tbc1d13,
Tbc1d14, Tbc1d16, Tbc1d17, Tbc1d19, Tbc1d20, Tbc1d22b, Tbc1d24, Tbc1d30, Tbc1d31, Tbc1d5, Tbc1d7, Tbc1d8, Tbc1d9, Tbc1d9b, Tbcb, Tbcc, Tbccd1, Tbcd, Tbcel, Tbck, Tbk1, Tbkbp1, Tbl1xr1, Tbl2, Tbl3,
Tbp, Tbpl1, Tbr1, Tbrg1, Tbrg4, Tbx18, Tbx20, Tcaf1, Tcaf3, Tcea1, Tcea2, Tceal9, Tceanc, Tceanc2, Tcerg1, Tcf12, Tcf19, Tcf25, Tcf4, Tchp, Tcn2, Tcof1, Tcp1, Tcp11, Tcta,
Tcte2, Tctn1, Tctn3, Tdh, Tdo2, Tdp2, Tdrd3, Tdrd7, Tdrd9, Tdrkh, Tead2, Tecpr1, Tecr, Tedc1, Tedc2, Tef, Tefm, Telo2, Ten1, Tenm2, Tenm3, Tenm4, Tent2, Tent4a, Tent4b,
Tent5a, Tent5b, Tepsin, Terf1, Terf2, Tes, Tesk1, Tesk2, Tesmin, Tet1, Tet2, Tet3, Tex14, Tex2, Tex264, Tex30, Tex9, Tfam, Tfap4, Tfb1m, Tfb2m, Tfcp2l1, Tfdp1, Tfdp2, Tfe3,
Tfeb, Tfg, Tfip11, Tfpi, Tfrc, Tgfa, Tgfb2, Tgfb3, Tgfbi, Tgfbr1, Tgfbrap1, Tgif1, Tgif2, Tgm2, Tgoln1, Tgs1, Thap1, Thap12, Thap2, Thap3, Thap4, Thap7, Thbs3, Them5, Thg1l,
Thnsl1, Thnsl2, Thoc1, Thoc6, Thop1, Thra, Thrap3, Thsd7a, Thsd7b, Thtpa, Thumpd2, Thumpd3, Thy1, Thyn1, Tia1, Tial1, Tiam1, Tiam2, Ticam1, Ticam2, Tigar, Tigd2, Tigd5, Timcc, Timeless,
Timm10, Timm13, Timm17b, Timm21, Timm22, Timm23, Timm44, Timm50, Timm9, Timmdc1, Timp2, Timp3, Tinf2, Tiparp, Tjp1, Tk2, Tkt, Tlcd1, Tlcd2, Tlcd3a, Tlcd3b, Tlcd5, Tle1, Tle3, Tle4,
Tle5, Tle6, Tlk1, Tlk2, Tln1, Tm2d1, Tm2d2, Tm2d3, Tm6sf1, Tm9sf1, Tm9sf2, Tm9sf3, Tm9sf4, Tma7, Tmbim1, Tmbim4, Tmc5, Tmc6, Tmc7, Tmcc1, Tmcc2, Tmcc3, Tmco1, Tmed10, Tmed2,
Tmed3, Tmed4, Tmed5, Tmed7, Tmed8, Tmed9, Tmeff1, Tmeff2, Tmem101, Tmem106b, Tmem108, Tmem109, Tmem11, Tmem116, Tmem119, Tmem120b, Tmem121, Tmem121b, Tmem123, Tmem126b, Tmem127, Tmem128, Tmem129, Tmem131, Tmem131l,
Tmem132a, Tmem132d, Tmem135, Tmem144, Tmem145, Tmem147, Tmem161a, Tmem163, Tmem164, Tmem165, Tmem167, Tmem168, Tmem169, Tmem170, Tmem170b, Tmem171, Tmem175, Tmem176a, Tmem176b, Tmem178, Tmem178b, Tmem179, Tmem184b, Tmem184c, Tmem185a,
Tmem19, Tmem191, Tmem198, Tmem198b, Tmem203, Tmem204, Tmem205, Tmem214, Tmem217, Tmem219, Tmem220, Tmem222, Tmem223, Tmem229a, Tmem229b, Tmem230, Tmem232, Tmem234, Tmem237, Tmem238l, Tmem242, Tmem25, Tmem256, Tmem258, Tmem260,
Tmem267, Tmem38a, Tmem38b, Tmem39a, Tmem39b, Tmem41a, Tmem42, Tmem43, Tmem44, Tmem50b, Tmem59, Tmem59l, Tmem62, Tmem63a, Tmem63b, Tmem64, Tmem65, Tmem67, Tmem68, Tmem70, Tmem71, Tmem74, Tmem79, Tmem80, Tmem86a,
Tmem87b, Tmem8b, Tmem9, Tmem94, Tmem97, Tmem9b, Tmf1, Tmod2, Tmod3, Tmppe, Tmprss12, Tmsb10, Tmsb15b1, Tmsb15b2, Tmsb15l, Tmsb4x, Tmtc1, Tmtc2, Tmtc3, Tmtc4, Tmub1, Tmx1, Tmx2, Tmx4, Tnfaip1,
Tnfaip2, Tnfaip8l1, Tnfrsf13c, Tnfrsf19, Tnfrsf21, Tnfrsf22, Tnfrsf9, Tnik, Tnip1, Tnip2, Tnk2, Tnks2, Tnnc1, Tnni2, Tnnt1, Tnnt2, Tnpo1, Tnpo2, Tnpo3, Tnrc18, Tnrc6b, Tnrc6c, Tns3, Tob1, Tob2,
Toe1, Togaram1, Tollip, Tom1, Tom1l1, Tom1l2, Tomm20, Tomm22, Tomm40, Tomm40l, Tomm5, Tomm6, Tomm7, Tomm70a, Top3b, Top6bl, Topbp1, Tor1a, Tor1aip1, Tor1aip2, Tor1b, Tor2a, Tox, Tox4, Tpcn1,
Tpd52, Tpd52l1, Tpd52l2, Tpgs2, Tph1, Tph2, Tpi1, Tpk1, Tpm1, Tpm2, Tpm3, Tpm4, Tpmt, Tpp2, Tppp, Tppp3, Tpra1, Tpst2, Tra2a, Trabd, Traf2, Traf3ip2, Traf6, Traf7, Trafd1,
Traip, Trak2, Tram1, Tram1l1, Tram2, Trank1, Trap1, Trappc10, Trappc11, Trappc12, Trappc13, Trappc14, Trappc2b, Trappc2l, Trappc3, Trappc6a, Trappc8, Trbv31, Trdn, Treml2, Trgv7, Triap1, Trib1, Trib2, Trib3,
Trim16, Trim2, Trim23, Trim24, Trim26, Trim27, Trim28, Trim3, Trim32, Trim35, Trim36, Trim37, Trim39, Trim41, Trim44, Trim45, Trim46, Trim47, Trim62, Trim65, Trim66, Trim67, Trim68, Trim7, Trim71,
Trim9, Trio, Triobp, Trip12, Trip13, Trip4, Triqk, Trit1, Trmo, Trmt10a, Trmt10c, Trmt112, Trmt1l, Trmt2a, Trmt5, Trmt6, Trmt61a, Trmt9b, Trmu, Trnau1ap, Trnp1, Trnt1, Trp53bp1, Trp53bp2, Trp53i11,
Trp53inp1, Trp53inp2, Trp53rkb, Trp73, Trpc4, Trpc4ap, Trpm2, Trpm3, Trpm7, Trpm8, Trrap, Trub2, Tsc1, Tsc2, Tsc22d1, Tsc22d2, Tsc22d4, Tsen15, Tsen34, Tsen54, Tsfm, Tsga10, Tshr, Tshz2, Tsku,
Tsn, Tsnax, Tsnaxip1, Tspan12, Tspan13, Tspan14, Tspan15, Tspan17, Tspan18, Tspan2, Tspan3, Tspan33, Tspan4, Tspan5, Tspan9, Tspo, Tspoap1, Tspyl4, Tsr3, Tssc4, Tssk6, Tstd1, Tstd2, Ttbk2, Ttc1,
Ttc13, Ttc14, Ttc21a, Ttc21b, Ttc28, Ttc3, Ttc34, Ttc39a, Ttc39b, Ttc41, Ttc7, Ttc8, Ttc9, Ttf1, Tti1, Tti2, Ttk, Ttll11, Ttll12, Ttll13, Ttll3, Ttll4, Ttll5, Ttll7, Ttll9,
Ttn, Ttpa, Ttpal, Ttyh1, Ttyh3, Tuba1a, Tuba1b, Tuba4a, Tubb2a, Tubb2b, Tubb3, Tubb4b, Tubb5, Tubb6, Tubd1, Tube1, Tubg2, Tubgcp2, Tubgcp3, Tubgcp5, Tulp3, Tulp4, Tunar, Tusc2, Tusc3,
Tut1, Tut7, Twf1, Twf2, Twsg1, Txlna, Txlnb, Txlng, Txn1, Txn2, Txndc12, Txndc15, Txndc16, Txndc2, Txndc5, Txndc9, Txnip, Txnl1, Txnl4a, Txnl4b, Txnrd1, Txnrd2, Txnrd3, Tyms, Tyro3,
Tyrp1, Tyw3, Tyw5, Tzmp1, U2af1, Uaca, Uap1l1, Uba1, Uba2, Uba3, Uba5, Uba6, Ubac1, Ubald1, Ubald2, Ubap1l, Ubap2, Ubash3b, Ubb, Ubc, Ube2a, Ube2b, Ube2c, Ube2d1, Ube2d2a,
Ube2d3, Ube2e1, Ube2e3, Ube2g1, Ube2g2, Ube2h, Ube2i, Ube2j1, Ube2j2, Ube2k, Ube2l3, Ube2m, Ube2n, Ube2q1, Ube2ql1, Ube2v1, Ube2v2, Ube2z, Ube3a, Ube3c, Ube3d, Ube4b, Ubfd1, Ubiad1, Ubl3,
Ubl5, Ubl7, Ubn1, Ubn2, Ubp1, Ubqln1, Ubqln2, Ubqln4, Ubr1, Ubr4, Ubr5, Ubr7, Ubtd1, Ubtd2, Ubxn1, Ubxn10, Ubxn11, Ubxn2a, Ubxn2b, Ubxn6, Uchl1, Uchl5, Uck2, Ucma, Ufd1,
Ufl1, Ufm1, Ufsp1, Ufsp2, Uggt1, Uggt2, Ugp2, Ugt8a, Uhmk1, Uhrf1, Uhrf2, Uimc1, Ulk2, Ulk4, Umad1, Umod, Unc119, Unc13a, Unc13b, Unc13c, Unc45a, Unc45b, Unc50, Unc5a, Unc5c,
Unc5d, Unc79, Unc80, Upf2, Upp1, Upp2, Uprt, Uqcc1, Uqcc2, Uqcc3, Uqcc5, Uqcrfs1, Uqcrh, Uqcrq, Urb2, Urgcp, Uri1, Urod, Uros, Usb1, Use1, Usf1, Usf2, Usf3, Ush2a,
Uso1, Usp1, Usp10, Usp11, Usp12, Usp13, Usp15, Usp16, Usp2, Usp20, Usp21, Usp22, Usp25, Usp28, Usp29, Usp3, Usp30, Usp31, Usp32, Usp34, Usp35, Usp36, Usp37, Usp39, Usp4,
Usp40, Usp42, Usp43, Usp46, Usp48, Usp49, Usp5, Usp53, Usp6nl, Usp9x, Uspl1, Ust, Utp11, Utp14b, Utp15, Utp20, Utp23, Utp25, Utp3, Uvrag, Uvssa, Uxs1, Vac14, Vamp1, Vamp2,
Vamp4, Vangl1, Vangl2, Vapa, Vapb, Vars1, Vash1, Vat1, Vat1l, Vav2, Vav3, Vcan, Vcf1, Vcf2, Vcp, Vcpip1, Vcpkmt, Vdac1, Vdac2, Vdac3, Vegfd, Veph1, Vezf1, Vezt, Vgll2,
Vgll3, Vgll4, Vhl, Vil1, Vim, Vinac1, Vipas39, Vipr1, Vkorc1, Vldlr, Vma12, Vma21, Vmac, Vmn1r4, Vopp1, Vpreb1a, Vps13a, Vps13b, Vps13c, Vps16, Vps18, Vps25, Vps26c, Vps28, Vps29,
Vps33a, Vps35, Vps35l, Vps36, Vps37a, Vps37b, Vps37c, Vps37d, Vps39, Vps4b, Vps51, Vps52, Vps53, Vps8, Vrk1, Vrk3, Vstm2a, Vstm2b, Vta1, Vti1a, Vti1b, Vwa2, Vwa3a, Vwa3b, Vwa5b1,
Vwa5b2, Vwa8, Vwc2, Vwc2l, Vwf, Wac, Wapl, Wars1, Wasf1, Wasf2, Washc1, Washc4, Wbp1, Wbp11, Wbp1l, Wbp2, Wbp4, Wdfy1, Wdfy2, Wdfy3, Wdhd1, Wdpcp, Wdr1, Wdr11, Wdr12,
Wdr25, Wdr26, Wdr31, Wdr36, Wdr37, Wdr4, Wdr41, Wdr43, Wdr44, Wdr45b, Wdr47, Wdr48, Wdr5, Wdr53, Wdr6, Wdr62, Wdr70, Wdr74, Wdr76, Wdr77, Wdr82, Wdr89, Wdr91, Wdr93, Wdr95,
Wdtc1, Wee2, Wfikkn2, Wfs1, Whr1, Whrn, Wif1, Wipf2, Wipi1, Wipi2, Wiz, Wnk1, Wnk2, Wnt11, Wnt16, Wnt7a, Wnt7b, Wrap53, Wrap73, Wrn, Wrnip1, Wsb1, Wsb2, Wscd1, Wscd2,
Wtap, Wtip, Wwc1, Wwp1, Wwp2, Wwtr1, Xbp1, Xirp1, Xk, Xkr4, Xkr6, Xkr8, Xndc1, Xntrpc, Xpc, Xpnpep1, Xpnpep2, Xpo1, Xpo4, Xpo5, Xpo6, Xpot, Xpr1, Xrcc1, Xrcc2,
Xrcc3, Xrcc4, Xrcc6, Xrn1, Xrn2, Xrra1, Xtbd1, Xxylt1, Xylt2, Yae1d1, Yaf2, Yars1, Yars2, Ybx1, Ybx2, Ydjc, Yeats2, Yif1b, Yipf1, Yipf3, Yipf4, Yipf5, Yjefn3, Ykt6, Ylpm1,
Yme1l1, Yod1, Ypel1, Ypel2, Ypel3, Ypel5, Yrdc, Ythdc1, Ythdf2, Ythdf3, Ywhab, Ywhae, Ywhag, Ywhah, Ywhaq, Ywhaz, Yy1, Yy2, Zbed4, Zbed6, Zbp1, Zbtb1, Zbtb11, Zbtb12, Zbtb14,
Zbtb17, Zbtb18, Zbtb2, Zbtb20, Zbtb24, Zbtb25, Zbtb26, Zbtb3, Zbtb33, Zbtb35, Zbtb38, Zbtb4, Zbtb42, Zbtb44, Zbtb45, Zbtb47, Zbtb48, Zbtb49, Zbtb5, Zbtb6, Zbtb8os, Zbtb9, Zc2hc1a, Zc2hc1b, Zc3h10,
Zc3h11a, Zc3h12a, Zc3h12c, Zc3h15, Zc3h3, Zc3h4, Zc3h7a, Zc3hav1l, Zc3hc1, Zcchc14, Zcchc17, Zcchc18, Zcchc2, Zcchc24, Zcchc4, Zcchc7, Zcchc8, Zcrb1, Zdhhc12, Zdhhc14, Zdhhc16, Zdhhc18, Zdhhc21, Zdhhc23, Zdhhc24,
Zdhhc3, Zdhhc5, Zdhhc6, Zdhhc8, Zeb2, Zer1, Zfand1, Zfand2b, Zfand3, Zfand5, Zfas1, Zfat, Zfc3h1, Zfhx2, Zfhx3, Zfp1006, Zfp101, Zfp106, Zfp110, Zfp111, Zfp113, Zfp119a, Zfp12, Zfp120, Zfp128,
Zfp13, Zfp143, Zfp146, Zfp148, Zfp157, Zfp174, Zfp184, Zfp189, Zfp2, Zfp202, Zfp207, Zfp213, Zfp217, Zfp219, Zfp235, Zfp236, Zfp239, Zfp24, Zfp267, Zfp276, Zfp277, Zfp28, Zfp280b, Zfp280d, Zfp282,
Zfp292, Zfp318, Zfp322a, Zfp324, Zfp326, Zfp329, Zfp341, Zfp346, Zfp354b, Zfp354c, Zfp358, Zfp362, Zfp365, Zfp367, Zfp369, Zfp37, Zfp382, Zfp384, Zfp39, Zfp397, Zfp398, Zfp407, Zfp408, Zfp41, Zfp414,
Zfp420, Zfp423, Zfp444, Zfp446, Zfp451, Zfp462, Zfp467, Zfp473, Zfp507, Zfp51, Zfp512b, Zfp513, Zfp516, Zfp518a, Zfp518b, Zfp521, Zfp524, Zfp536, Zfp54, Zfp553, Zfp560, Zfp563, Zfp566, Zfp568, Zfp57,
Zfp574, Zfp575, Zfp580, Zfp597, Zfp598, Zfp605, Zfp607b, Zfp608, Zfp609, Zfp61, Zfp612, Zfp619, Zfp62, Zfp622, Zfp623, Zfp628, Zfp637, Zfp639, Zfp644, Zfp646, Zfp65, Zfp655, Zfp661, Zfp663, Zfp664,
Zfp667, Zfp668, Zfp672, Zfp68, Zfp687, Zfp688, Zfp692, Zfp696, Zfp703, Zfp704, Zfp706, Zfp707, Zfp710, Zfp715, Zfp738, Zfp740, Zfp768, Zfp771, Zfp772, Zfp777, Zfp786, Zfp787, Zfp790, Zfp799, Zfp800,
Zfp804a, Zfp808, Zfp809, Zfp810, Zfp82, Zfp827, Zfp846, Zfp865, Zfp866, Zfp87, Zfp871, Zfp882, Zfp9, Zfp93, Zfp935, Zfp938, Zfp941, Zfp948, Zfp949, Zfp956, Zfp959, Zfp961, Zfp963, Zfpl1, Zfpm1,
Zfr, Zfyve16, Zfyve27, Zfyve28, Zfyve9, Zgpat, Zgrf1, Zhx1, Zhx3, Zic3, Zim1, Zkscan1, Zkscan16, Zkscan2, Zkscan5, Zmat2, Zmat4, Zmiz1, Zmiz2, Zmym3, Zmym4, Zmym6, Zmynd10, Zmynd12, Zmynd19,
Zmynd8, Znfx1, Zng1, Znhit6, Znrd2, Znrf1, Znrf2, Zpbp2, Zpr1, Zranb1, Zranb2, Zranb3, Zrsr2, Zscan12, Zscan2, Zscan20, Zscan22, Zscan25, Zswim1, Zswim3, Zswim5, Zswim7, Zswim8, Zup1, Zw10,
Zwint, Zxdc, Zyg11b, Zzef1, Zzz3

Transcription factor: Neurod2 (neurogenic differentiation 2)
